Organism: Homo sapiens
Source: Harmonizome dataset HMDB Metabolites of Enzymes
Set type: metabolite
Association: protein-metabolite associations by manual literature curation
Measurement: association by literature curation

Genes (39):
- B3GALT5 (beta-1,3-galactosyltransferase 5)
- B3GNT5 (UDP-GlcNAc:betaGal beta-1,3-N-acetylglucosaminyltransferase 5)
- CD1A (CD1a molecule)
- CD1B (CD1b molecule)
- CD1C (CD1c molecule)
- CD1D (CD1d molecule)
- CD1E (CD1e molecule)
- CPTP (ceramide-1-phosphate transfer protein)
- GBA2 (glucosylceramidase beta 2)
- GBGT1 (globoside alpha-1,3-N-acetylgalactosaminyltransferase 1 (FORS blood group))
- GLTP (glycolipid transfer protein)
- GLTPD2 (glycolipid transfer protein domain containing 2)
- GM2A (ganglioside GM2 activator)
- GPAA1 (glycosylphosphatidylinositol anchor attachment 1)
- LBP (lipopolysaccharide binding protein)
- NPC2 (NPC intracellular cholesterol transporter 2)
- PIGA (phosphatidylinositol glycan anchor biosynthesis class A)
- PIGB (phosphatidylinositol glycan anchor biosynthesis class B)
- PIGC (phosphatidylinositol glycan anchor biosynthesis class C)
- PIGF (phosphatidylinositol glycan anchor biosynthesis class F)
- PIGG (phosphatidylinositol glycan anchor biosynthesis class G (EMM blood group))
- PIGH (phosphatidylinositol glycan anchor biosynthesis class H)
- PIGK (phosphatidylinositol glycan anchor biosynthesis class K)
- PIGL (phosphatidylinositol glycan anchor biosynthesis class L)
- PIGM (phosphatidylinositol glycan anchor biosynthesis class M)
- PIGN (phosphatidylinositol glycan anchor biosynthesis class N)
- PIGO (phosphatidylinositol glycan anchor biosynthesis class O)
- PIGP (phosphatidylinositol glycan anchor biosynthesis class P)
- PIGQ (phosphatidylinositol glycan anchor biosynthesis class Q)
- PIGS (phosphatidylinositol glycan anchor biosynthesis class S)
- PIGT (phosphatidylinositol glycan anchor biosynthesis class T)
- PIGU (phosphatidylinositol glycan anchor biosynthesis class U)
- PIGV (phosphatidylinositol glycan anchor biosynthesis class V)
- PIGW (phosphatidylinositol glycan anchor biosynthesis class W)
- PIGX (phosphatidylinositol glycan anchor biosynthesis class X)
- PIGY (phosphatidylinositol glycan anchor biosynthesis class Y)
- PIGZ (phosphatidylinositol glycan anchor biosynthesis class Z (Gwada blood group))
- PLEKHA8 (pleckstrin homology domain containing A8)
- PLEKHA8P1 (pleckstrin homology domain containing A8 pseudogene 1)

Gene set: Ganglioside GT3 (d18:0/16:0)
Link: http://www.hmdb.ca/metabolites/HMDB12054
